Gene list: LINC00930
Species: Homo sapiens
Database: Enrichr library lncHUB lncRNA Co-Expression
Set type: genes whose expression correlates most with the named gene across public RNA-seq samples
Resource: https://amp.pharm.mssm.edu/lnchub/

Genes (100):
HOXB5, RABEP2, LENG9, ZNF692, TREX1, C19orf18, PLA2G4B, KRTAP5-10, CCDC24, TMEM184A, RPL14, RGL2, SLC25A35, SYTL1, ANKK1, TRPM4, TRPT1, INTS11, TBC1D3H, TBC1D3B, NPIPB15, CDK3, NPIPB7, NUDT17, SSH3,
PCP2, PNKP, NOXA1, E4F1, CDRT4, ZNF513, C3orf62, CHKB-CPT1B, TBC1D3C, PCGF3, SAXO5, SYNE4, SGSM3, STX18, RAD9A, WBP1, BICDL2, TBC1D3L, JMJD7-PLA2G4B, RNF224, SH3GLB2, ZSCAN9, SMIM22, NME3, C1orf159,
ZFTRAF1, IP6K2, KIFC2, BTBD16, HOXB3, ASCC2, CBY1, SERF2, TVP23C-CDRT4, PAXX, WASHC1, PABPN1, FOXH1, CPT1B, RBBP8NL, HMG20B, INO80B-WBP1, FAM174B, TBC1D3E, IL18BP, CRACR2B, PTOV1, TBC1D3F, TBC1D3G, BCAT2,
DNAJC4, ACOXL, PLAC8L1, VMAC, CNKSR1, YJU2B, RASSF7, TMEM134, SERINC2, ARHGAP8, TBC1D3D, THTPA, ZBTB48, VSIG2, ANAPC4, CCNL2, TBC1D3K, DALRD3, KRTAP5-9, PWWP2B, TEN1-CDK3, TBC1D3, NEIL1, PICK1, TBC1D3I
